Tiagabine hydrochloride
Homo sapiens, DSigDB

Evidence: PubChem bioassay activity

Targets (1):
- ESR1 (estrogen receptor 1): Potency 21.1317 uM
